Organism: Mus musculus
Source: Enrichr library MGI Mammalian Phenotype 2017
Set type: genes associated with a phenotype

Genes (15):
Adcy6, Adm, Agt, Agxt, Arhgdia, Asl, Braf, Hnf1a, Hp, Lin7c, Pik3c2a, Slc4a1, Umod, Vav2, Vav3

Gene set: MP:0005558 decreased creatinine clearance
